microRNA set: IDP phosphatase activity (GO:1990003)
Species: Mus musculus
Database: miEAA, GO Annotations indirect mature

microRNAs (10):
mmu-miR-149-5p, mmu-miR-758-3p, mmu-miR-3082-5p, mmu-miR-181a-5p, mmu-miR-139-5p, mmu-miR-5135, mmu-miR-362-5p, mmu-miR-7b-5p, mmu-miR-15a-5p, mmu-miR-24-3p
